ZNF799 (zinc finger protein 799)
Homo sapiens, ChEA3 tissue library, colon

Content: genes co-expressed with the factor in samples of this tissue

Co-expressed genes (300):
MRPL48, METTL25, ACTR3C, WDR48, CHMP2B, SCFD1, ESCO1, LEMD3, RAB19, HEATR3, WDR20, MED30, ZNF596, ATG5, PMS2P7, TEFM, TVP23B, SKIDA1, PIK3R4, SHPK, DHRSX, MPZL3, SLC35F2, HSD17B1, MIMS1,
MAIP1, CTDSPL2, PCMT1, SPIN2B, PRMT7, TIMM10B, RABL3, PRIMPOL, SWT1, PRRT3, AGK, SENP8, ALKBH3, XYLB, ATP5PO, MRPS6, NDUFAF6, SSBP2, GOSR1, EYA3, FDX1, RMDN2, ARV1, ACBD3, RP5-862P8.3,
ERI2, RP11-599B13.6, CNGA1, CRBN, ARHGAP12, COX7B, TMEM11, NXPE2, BCL2L2-PABPN1, ZXDA, OCEL1, SPSB1, SUGT1, FAM120AOS, PRR34, PDE6G, CIAPIN1, C5orf63, CSTF1, FBXO21, CLEC16A, ZDHHC20, PDSS2, PLA2G12A, ZSWIM4,
ZFP3, TSLIG2, GFOD1, RWDD3, ELF2, DPH6, HGH1, TMEM238L, MRPL32, SUCLA2, WDFY1, COMMD3-BMI1, ASCC1, NPAT, C9orf85, COA6, ZDHHC13, NUP42, EFNA4, TAF1B, SLC52A3, SNAPC5, MRPL44, GCFC2, PPWD1,
ATP6V1G1, CIDECP1, RBM45, RELCH, CYP39A1, ING2, RP11-1021N1.1, YWHAZP4, KRT18P9, FRMD1, BLOC1S2, ZNF501, MRPS18C, C2orf69, GLRX3, ACAA2, TYROBP, PTGES3L, DHRS7B, SLC7A4, GIGYF2, PMS2P4, OTUD6B, GOLGA2P10, DNAJB6,
NDUFA12, SPRYD7, PDCL, GSTP1, MTHFD2L, HSPA14, HACE1, CRNKL1, CDNF, EAF1, CD58, KLHL32, DEGS2, ZNF771, TUBAL3, KRTCAP2, HMGN3, RBKS, GTF2H1, CYP2R1, DYNLT2B, LIN54, CCL8, LRRC37A5P, CDKAL1,
TLDC2, PTGER2, HSD17B7P2, PRPS2, ZNF767P, USP38, TMA16, SHLD3, POU2F1, TAF9, C2orf15, RP11-154D6.2, NCK1, RXRG, SERPINA6, TMEM185A, ABCC6P1, AMMECR1L, RAD52, SGK3, R3HCC1L, PCDH19, IMP3, CYP4F11, NUP54,
ACOX3, RP11-16L9.1, C15orf61, SPDEF, ZNF836, MPC1, ERICH1, SRFBP1, TMPRSS4, U2AF1, TMX2-CTNND1, SLC35E2A, TECR, SLC25A38, POLD4, TOP3A, RPF1, ASTE1, SPTSSA, DPP3, YBX1P10, USP45, ZFR, TPM3P1, HACD2,
SLCO1C1, GEMIN7, TMEM42, SNRNP40, RNASEL, ELP3, SENP5, TANGO2, ZNF69, METTL2A, RPP25, RNF138, TCEA1, GDAP2, MTCO1P15, CH17-270A2.2, PCSK1N, THAP2, MT1A, DENND4C, ATXN7L1, PIGL, FANCC, FAAH, SLC35E4,
MED4, RP11-80H18.3, CFAP68, ZNF124, PEX11G, HMGN5, TFF3, LIN9, COMMD5, ABRAXAS2, NVL, RAB6C-AS1, UBTFL11, BCL2L10, MIPEP, AGMAT, TMEM126A, P2RY6, TTC9C, NOAZFP, ANXA2P2, PARS2, CREB3L4, NOXO1, PTER,
ZNHIT6, CRCP, INIP, NCBP2AS2, ZNF81, ABI3, MGST2, FSTL4, KLHL27, CXADR, IGHMBP2, DUSP28, MED31, HSPE1, RABAC1, MCUR1, SFMBT1, SUMF1, BORCS5, CGRRF1, CASP9, ARMCX4, MED29, TIGAR, ZNF786,
CDC123, TMEM25, GAPDHP2, PUS3, RP11-43F13.1, KRT8P46, CDC14A, TRNT1, CISD1, SYAP1, BOLA2B, RAD54B, BOLA2, THAP3, LRIG3, CTB-134H23.3, MRPL42, NR1D2, SMIM22, SLC25A53, SOX30, KIF4B, IL9R, EPDR1, BLNK
